MP:0010080 abnormal hepatocyte physiology
Mus musculus, Enrichr library MGI Mammalian Phenotype 2017

Set type: genes associated with a phenotype

Genes (20):
- Sgms2 (sphingomyelin synthase 2)
- Ccr5 (C-C motif chemokine receptor 5)
- Bco2 (beta-carotene oxygenase 2)
- Prkab1 (protein kinase, AMP-activated, beta 1 non-catalytic subunit)
- Grn (granulin)
- P2ry13 (purinergic receptor P2Y, G-protein coupled 13)
- Slc13a5 (solute carrier family 13 (sodium-dependent citrate transporter), member 5)
- Fah (fumarylacetoacetate hydrolase)
- Gys2 (glycogen synthase 2)
- Lep (leptin)
- Pilra (paired immunoglobin-like type 2 receptor alpha)
- Ces1g (carboxylesterase 1G)
- Eif6 (eukaryotic translation initiation factor 6)
- Elovl6 (ELOVL fatty acid elongase 6)
- Stab2 (stabilin 2)
- Klf15 (Kruppel-like transcription factor 15)
- Picalm (phosphatidylinositol binding clathrin assembly protein)
- SLCO1A2
- Glmp (glycosylated lysosomal membrane protein)
- Tcf7l2 (transcription factor 7 like 2, T cell specific, HMG box)
